Organism: Homo sapiens
Source: Harmonizome dataset TISSUES Experimental Tissue Protein Expression Evidence Scores
Set type: tissue
Association: protein-tissue associations by integrating evidence from experimental studies
Measurement: association by data aggregation

Genes (1697):
CALM2 PSMB4 RPL12 ENO1 FKBP1A RPL18A CDC37 XRCC5 XRCC6 FTL HLA-B HLA-A ACTN1 GDI2 TUBA1C TUBA1B EEF1A1 CALR CALU DCT RFPL4A YBX1 HNRNPA1 HSPD1 TPI1
CTSA CTSB CTSD NACA CHCHD2 RPL7A NUDC YWHAB RPSA2 PPIA RAN HLA-DQA1 COL1A2 DSP RPL37A KRT6B KRT6A COMT RANGAP1 RPS25 RPS20 TMBIM6 EMP1 TMSB4X WDR1
PGK1 CHURC1 MBP HNRNPK FASN HNRNPC CD59 GARS1 OAZ1 EEF1G EEF1D RPL8 RPL9 RPL6 RPL4 RPL5 RPL3 SCD RPL7 DUOX2 NOP53 RACK1 FTH1 FLNA PRKCSH
PSMD2 TUBB CTNNA1 PTTG1IP PLAT B2M PSAP CLIC1 H3-3B ATP5F1A LMNA KRT1 KRT5 H2AZ1 APOE LGALS3BP CAV1 ATP5F1B KRT17 KRT16 KRT14 KRT10 IGHV1-69 KPNA2 HSPB1
PEDS1 HDLBP TRIM28 TRIM29 NAP1L1 PRAME USP22 AHCY DDX5 SLC7A5 FADS2 PLOD1 ACTB MGAT1 MMP1 UBB UBC PKM NONO EIF3C EIF3D PTBP1 TKT GPNMB EIF3CL
HMGB1 EIF3I EIF3L GREM1 ANXA2 ANXA5 PFN1 CALD1 RAB7A HNRNPUL1 SNX17 MMADHC SPARC PRDX1 RHOA CTTN ENG KPLCE P4HB SURF4 GRN ATP1A1 HMG20B VCP LGALS3
LGALS1 CAP1 CAPG HSP90B1 HLA-DRB1 FN1 GNAS EIF1 PMEL RPS3A MAGED1 MAGED2 HMGN2 CD63 NQO1 CCT6A GAPDH SLC3A2 EIF4G2 EIF4G1 ADRM1 GPI SDF4 RPL23A BSG
EIF6 SDCBP VAMP7 TGFBI CCT3 CCT7 RPL27A PGAM1 HMGA1 RPL13A MSN RPLP1 RPLP0 MCM7 SQSTM1 MDH1 SERPINE1 SERPINE2 SOX10 SLC25A3 RTN4 KPNB1 TXNDC5 PLIN3 ARPC1A
SERPINA12 ACTG1 ZNF207 QARS RNH1 NPM1 IMPDH2 RPL41 SEPTIN7 BCAR1 LDHA LDHB CFL1 SERPINH1 UQCRC1 TMEM14C NUCLEOLIN ARHGDIA SHC1 FLG SNRPB GNAI2 RPS10 RPS17 RPS16
RPS14 RPS18 EIF4A1 VIM AP2M1 CSDE1 COL1A1 ARF1 CD44 SMARCA5 HSP90AB1 MIR1244-1 VAT1 PRKCA RPL14 RPL15 RPL17 RPL10 RPL13 RPL18 ADGRG1 GDF15 PPP2R1A C1QL3 TAGLN2
GSN PABPC1 DMKN SASH1 ARPC2 MLANA CCND1 LY6E TSPAN5 HSP90AA1 HSPA9 HSPA8 RPS4X SLC25A6 SLC25A5 RPS7 RPS6 RPS5 RPS3 RPS2 RPS9 RPS8 RPSA RPL28 STMN1
CNP PEA15 MGAT4B TPT1 APLP2 CAPN3 SNU13 YIPF2 EIF4H RPL10A ALDOA CAVIN1 FBL CRTAP ERGIC3 CALM1 DLGAP4 MYDGF TAGLN SEC61A1 ATP5F1C PSMB7 PHAX MTCH1 NBL1
ODC1 FKBP10 GHITM ILF3 ILF2 PPT1 TIMP1 NUCKS1 ACTN4 EZR SERF2 TSPAN14 SNRPD2 TPD52L2 PLOD3 APEH SLC25A39 TUBA1A PSMD13 RTF2 CHPF RFC2 DCN STIP1 UBA52
HNRNPAB EMD UBA1 PWP1 SYNGR2 UBAC2 STRAP CNBP YWHAQ YWHAE PPIB NAA50 RRM2 DCTN2 MXRA8 IGSF8 ITGB1 SNRNP200 MAP4 HK1 RELA FDFT1 DYNLL1 GLO1 COL6A1
WBP2 WBP1 COL6A2 MORF4 DDX24 HOPX KRT6C SOD1 SERPINA3 FOXRED2 DAB2 RAB5C RAB5B KRI1 RIC8A RPS24 RPS23 TMBIM1 PRMT2 PEBP1 PFKL SSR2 HM13 CKAP4 OS9
TMED4 TMED2 HNRNPU TMED9 HNRNPF EWSR1 SERINC1 ISY1 OAZ2 ACO2 TMEM64 WDR46 RARS1 PHGDH PTGES3 VPS52 TBC1D16 HSPA1A LAPTM4A LAPTM4B MAT2A POM121 FHL1 S100A16 PSMD8
PSMD3 COPS7A DKK3 PI4KAP2 UBE2L3 GRINA PHLDA3 LRPAP1 APP IGFBP3 ASAP1 MFGE8 CSNK1A1 TMEM109 KRT2 SPTBN1 CHMP2B PHC2 UBE2D3 SIGMAR1 KRT15 KRT18 FUS RORA PRNP
ACTR1A TMSB10 QSOX1 BAG6 MYL12A ECM1 CANX AK2 TBCB NOC2L MAEA TIMP3 TIMP2 HLA-C HLA-E RAB8A FADS1 AP1S2 SFN NOP56 SHMT2 WARS1 LTAP1 FSTL1 DPY19L2P2
AKR1A1 FLG2 ATP6V0C LAMP2 LAMP1 EIF3G CD81 ARL6IP1 LONP1 RCC2 PRKAR1A LY6G5B BTF3 PSMA4 PSMA5 GPAT4 SDHA CAPZB AHSA1 GSTO1 TTC32 EIF3H EIF3K EIF3M EIF3B
EIF3E DNAJB6 SLC22A5 SAE1 CAST ANXA1 ANXA6 M6PR PYGB BCAP31 PXN THY1 HNRNPH1 KLHL21 COPB2 SMTN EEF1B2 PLS3 PPP5C PRDX6 PRDX3 R3HDM4 RCN1 RHOC HIGD1A
TMED10 PSRC1 TLN1 CCDC80 TOMM20 SDC3 RPL37 RPL31 DHX30 BOLA2 NDUFB9 PHB1 UPP1 MANF NCK2 MYL6 GORASP2 ATP5MC3 ETV5 LUZP6 ATP2A2 FBXL18 DPYSL3 RAC1 MRPL28
MYO10 TAX1BP1 PMVK DBNL AAMP STOML2 GPAA1 ACTR3 LARP1 CDKN1A TMEM123 SLC35B2 S100A6 GNG12 RUVBL2 COPG1 KLHL24 NRDC DDOST EFTUD2 PLP1 CSNK1E SREBF2 GANAB RAB2A
TPM3 YKT6 GBA1 FSCN1 VARS1 RDH11 CD151 TACC2 RPL38 RPL32 RPL30 ATF4 SARS1 AP2S1 UBE2H EIF5 CSE1L MARCKSL1 EBNA1BP2 RBM4 HEXA RBMX FBLN5 CORO1C YWHAZ
LITAF CCT8 CCT2 CCT4 CCT5 ASPH UBE2V2 ATP1B3 NEU1 MLEC CNN2 EIF5A TUBB6 RAF1 APEX1 FDPS DRAP1 AP3D1 CDC42 NUDT5 RPLP2 ZNF106 CCN2 HADHA LRRC59
AP1M1 MT-ATP8 GJB1 PSMC2 PSMC3 PSMC4 PSMC5 PHB2 MATR3 MCM5 PPP1R11 LASP1 ZNF816 NIBAN2 DYNC1H1 CCNB1 MDH2 AKT1 SRP14 UNC13B IRAK1 CAPNS1 C11orf58 MITF HGS
BACE2 PKP1 BUD23 ATXN7L3 RAB1A EHD1 PDIA6 CD164 CROCC PRMT1 CELF2 DDB1 LMAN2 SERP1 IMMT SLC6A8 MAPRE1 NR1H2 SEPTIN9 SEPTIN2 YARS1 KDELR2 ST13 PLEC CSRP1
MVP CYB5R3 CD9 TRAP1 RNF10 ATP6V0E1 TUFM PSMA6 NDRG1 SRSF5 SRSF3 SRSF2 SRM LOX PIGT PUF60 TALDO1 RNF150 GUK1 AHNAK RPL36A SZRD1 KRTDAP NDUFS2 CLTA
CLTC CPNE1 EEF2 RTCB FAM170A ATP6AP1 NARS1 SAXO1 GNAI3 RPS12 RPS11 RPS15 RPS19 MLPH RAB11A IRF4 DHCR24 TNFRSF1A FOSL1 RHOBTB3 DAP ARF3 ARF4 GAS7 ANXA11
CYB561A3 APMAP PA2G4 POLR2E SUMO2 SGK1 HLA-DRA CDK2 CDK4 RPL11 RPL19 MORF4L2 SAT1 NSF SYVN1 SSBP1 IVNS1ABP SLC45A2 MIF CAPRIN1 MC1R A2M OAT PCBP1 RNF26
ATP5PB PSME3 CDSN S100B CASP14 PABPC4 ID3 SERBP1 RSL24D1 RBM42 PPM1G KPRP CS PPP1CA SRP9 ZYX NUCB1 SRPRA DDX17 COPE METTL9 PCDHGC3 TXNRD1 ATP6V1G1 CYCS
GPX1 RPS27A FH NDUFV1 CCN1 CYC1 TSPAN3 THBS1 RPN1 RPN2 ZNF600 VDAC1 RPL29 RPL27 RPL26 RPL21 RPL23 RPL22 NEURL1 SPRR2E IK GOT2 ELOVL5 ELOVL1 DUSP4
DUSP3 BZW1 MYH9 CD300LF PRRC2A FKBP9 LRRC75A EIF4B SND1 USP1 BGN STAT1 SNHG32 SELENOT ATRN TCOF1 ITGA7 OGFR CALM3 ENTPD6 MPDU1 NPC2 DAG1 BTG1 PSMB5
PSMB3 PSMB2 PSMB1 WNT2 PCNA G3BP1 DYNC1I2 PPP1R13L LAMB3 LAMB2 SAMD4B CDC42EP3 ABI1 KRT34 ELAC2 BACC1 CYFIP1 NUP188 SERPINB5 SERPINB6 CITED1 BEX3 GDI1 TYR CLUL1
AZIN1 NOTCH2 QPCT ADIPOR2 ADIPOR1 NPLOC4 ALDH3A2 ANAPC5 EXOSC10 NUP62 NFYC DCD ARCN1 TLE5 AEN INTS11 PDHA1 LYPD3 CALCOCO1 BCL2L13 GTF2H4 LHX2 SLC38A2 YBX3 NCOA4
IDI1 TLNRD1 HNRNPA0 ATP10D SCRIB CTSK PHF23 ACOT13 FERMT3 USP11 USP14 RHBDD2 CHCHD3 NRP2 DYNLT1 FCRLA PLD3 RRP8 TNFRSF12A PPIF PPIE COL9A3 RRM1 SRSF11 RWDD2B
DCTN1 RPS4Y1 TRAK2 IGSF3 ITGB5 RNASEH2A HNRNPR C1QBP HNRNPL HERC2 ANTXR1 MAP7 GATD3 AARS1 SIRPA GLTP UBTF HDGF COPS6 COPS5 UGDH NCAPH2 GPS1 GPS2 TCEAL9
MRPL12 MAPK1IP1L DST CAPZA1 COL17A1 SH3GLB2 UPF1 IL18 ZNF148 DSC2 DSC3 DSC1 MAPK1 ANP32B NEDD8 NASP SLC35H1 AUP1 RPS27 RPS21 RPS28 RPS29 PREB UBE2G2 ATP6V1E1
RFC5 CBX3 PFKP SSR1 SSR3 SSR4 OXA1L CREG1 CKAP5 PCMT1 TMEM50A ABL1 TMED3 HNRNPM GTF3C5 OTUB1 POLR3H HSPG2 WFDC5 TMEM69 ITM2C MIEF1 WDR45 MKRN1 MCAM
ITM2B KLF6 KLF5 VPS29 EDF1 ECH1 CDHR1 HARS1 QDPR TBC1D17 FAM222B DLL3 FAM50A AQP3 GATAD2A PIH1D1 S100A11 S100A10 S100A14 LHFPL3 UBL5 UBL7 UBL3 HSD17B12 YEATS2
HDAC2 CSTA TOMM40 ATIC SLURP1 RSL1D1 NMT1 PREX1 PMM2 PMM1 ZC3H13 ZC3H18 DHX9 SWAP70 PHLDA1 IGFBP7 TXNIP CLIC4 BRD2 CSNK1G2 SRRM2 DYNC1LI2 H3-5 H3-3A CCL27
RAP1B CAVIN3 TFG RND3 LRRC41 ICMT CITED2 MARCKS STAT6 H2AZ2 H2AX MACROH2A1 POLDIP3 YTHDF2 APOD PREPL MBOAT7 MAGEF1 TRIP6 ACADVL HS3ST1 ZNHIT1 TTYH3 ATP5PD NHERF1
KRT19 ARIH2 CMTM2 LAD1 MTOR HSF1 B4GALT3 LMF2 CSPG4 SCGB2A2 TAF7 KARS1 TMEM59 ACLY MGST3 MANBAL EIF4E2 WDR77 PRPF8 PRPF6 PIP4K2A CALML5 PPDPF MYL12B KANK2
TWF1 TWF2 PTPA WDFY1 SKP1 IFI16 LRRFIP1 ERP29 MTG2 DDX1 SLC7A8 IPO4 NRBP1 PAQR3 SIL1 CMPK1 FUT8 ATP5MF SF1 DDX39B NAE1 MMP2 USP39 UBAP2L JUP
LCE2C LCE2B MOXD1 NPAS2 ANXA8L1 DAZAP2 APRT OGA ITPK1 H3-4 ATP6V0B ALDH2 ASAH1 CIAO1 TRPM1 PARP1 BCAS3 HARS2 BRI3 AFG3L2 TICAM2 REEP5 ARL6IP5 SEC31A DGAT2
SAR1A TMEM45A TK1 MFN2 MFN1 UQCRH PTPN2 PSMA1 PSMA7 AGPAT3 AGPAT1 CCNI NCKAP1 CLPTM1L GSTP1 SDHC SDHD TOMM7 EIF3F RALY DNAJB1 ATP6V1C2 RBM8A ANXA4 ANXA7
ANXA8 NXF1 FAF1 PGM1 RPL35A GCN1 VPS35 SLC38A10 NEDD4L TARDBP HYOU1 DDX56 EGLN3 GNB1 GNB2 UCHL1 PRELID1 PPP6R1 PXDN NPEPPS PAIP2 DCAF11 UROD EI24 PRC1
PRCC GALNT2 KIF1C LOXL2 LOXL4 LAS1L MAGEC2 CTDSP2 EIF4EBP2 HAX1 NOLC1 CIRBP TBL3 DBI MED1 PRDX4 PRDX2 APCDD1 ACAD9 GALE CSNK2B ALDH1A1 FXYD3 MAFG MAF1
RHOG METTL13 EIF2S3 EIF2S2 MICB ECHS1 SET FEM1A LTBR MAP3K8 MAP3K3 FARSB FARSA SDC1 SNRNP70 NUMA1 IDH3B TXNDC12 CNDP2 RHEB FLOT1 COTL1 CENPO DHX36 RPP25
ATAD3A NDUFB8 NDUFB5 RBM39 EPHB6 SPAG5 C6orf89 GABARAP CIZ1 ILRUN TPP1 MYL9 MYLK YME1L1 SUMF2 MAP2K3 MAP2K2 ATP5MC2 PSMF1 GMPR2 GYS1 SPR RNF114 SPHK1 MLF2
CLCN7 DNAJA1 MYO1D MYO1C LGALS7 PTGS1 ZFAND5 CHD4 TTC3 ADH5 PHPT1 BRF1 RRP12 RRP15 ACAT2 CDK16 KRT77 KRT79 DDX21 DDX27 NT5E GET3 PLEKHM2 C1S C1R
TPX2 RNF4 RAPGEFL1 LARP7 S100A9 S100A8 S100A7 COPZ1 RUVBL1 TIMMDC1 STX3 INSIG1 CCDC39 PLK1 AURKAIP1 PFDN5 PDE4DIP CRIP1 PLP2 MAD1L1 MCC MDM2 WWTR1 CD68 SRP68
CSNK1D G6PD SERPINF1 ZWILCH SPNS1 CD74 SHISA5 TMEM214 TPM2 TPM1 ETFB TUB PERP ASPRV1 HPGD ZNF518B RPL39 RPL36 RPL34 RPL35 SENP5 SAMM50 HERPUD1 TRA2B TSC22D1
CNFN CYP1B1 PPP1R8 TRPV2 IARS1 POSTN FGFR3 UBE2S COXFA4 NDUFA9 BIRC7 BIRC5 TNFAIP1 SLC39A1 SCAF8 RBM6 RBM5 RBM3 ARSA HEXB FBLN1 ALYREF VAMP3 PLEKHB1 FBXO7
WASF2 GYPC LDLRAP1 WNK1 SNX3 SNX5 SNX8 FABP5 SELENOW CNN3 SH3BGRL3 HEXIM1 ARMC6 MSC AQR KREMEN1 CLPTM1 NUDT4 LARS1 KTN1 PQBP1 HIF1A ABCF2 DDR2 FASTKD4
DCUN1D5 IL17RC NCOR2 NUP210L HADHB FAM3C TUBB4B AFAP1 PSMC1 EDEM2 GSTM2 MCM4 MCM2 C1orf198 PDZD9 DSTYK AZGP1 SCARB1 RNPS1 LIMA1 LAMC2 LAMC1 DEGS1 G3BP2 PDLIM7
TM4SF1 RTN3 IER3 RAMAC RAB1B DCBLD2 UGP2 EHD2 PDIA4 PDIA3 MAGEA6 TRIM16 DDX41 DDX42 EPS8L1 PRMT5 SPINK5 TRIM33 JUNB CELF1 RAB5IF IKBKB GNL2 MTDH EPAS1
CLU CHAMP1 SEMA6A PRPF31 SNORA29 IDH1 RPS15A IFITM3 CUTA ARFGAP2 BYSL BNIPL PAICS ARHGEF1 LCE1C LCE1A MED24 SARAF RAE1 KDELR1 AKT1S1 BTN3A2 WIPI2 ATP6V1F ATP6V1A
SCAND1 CD99 TGOLN2 MIMS2 RAD23B RAD23A CRYAB COL7A1 COX4I1 UQCRC2 GGCT BOP1 GJA1 EIF2B5 TARS1 MBNL1 SRSF7 SRSF6 SRSF1 EIF2AK1 LORICRIN SAP18 AKAP1 DNAJC8 SORT1
PMPCA ATP6V1B2 NCSTN CARS1 HBA2 ERBB3 SMPDL3A FRMD6 PPP1R15A NDUFS1 NDUFS5 CLTB LIPA TMEM229B ARFGAP1 MTHFD1 ATP6AP2 ACOT7 RBBP7 RBBP4 TENT4A TOLLIP PPP2R5D CAPN15 CAPN10
MPRIP OAS3 UBAP1 RPS13 PTPRA MAP1LC3B EIF4A3 EIF4A2 CRAT COX6B1 CLDN1 DDX19A CMTM7 TNFRSF14 NDUFA10 WASL FNTA CCNG1 DSG1 MAZ ERI3 ARF6 FPGS GAS6 SMARCA4
MRPL4 SLPI TMSB4XP8 PTP4A1 GRB2 POLR2A TMEM230 WASHC1 TVP23B CXCL14 AIFM1 TACSTD2 FARP1 SCYL1 STXBP1 GPN2 CDK9 RER1 KCNAB2 TOP3A TBL1XR1 CENPB PLEKHA7 UBXN4 UBXN1
AMZ2 LEF1 PGD ADAR SF3A1 SF3A3 TSPO FAU HNRNPA2B1 PCBP2 PRR14 A2ML1 MARS1 GNPDA1 TUBB2A DVL1 GRHPR ZMYND8 CLSTN1 PSMC3IP GSS DHCR7 PPME1 CTNNBL1 IDS
POLD1 POLD2 GSTK1 SH2B1 MRPL37 SELENON SEPTIN11 PPP1CC PPP2CA NGRN ARPC5 LAP3 CDC50A PGRMC2 PGRMC1 STARD7 FGFBP1 MGLL PACSIN2 COPA HAL SFPQ RBMS1 SLC35A4 PMP22
TNPO1 PRG1 SRGAP2 ARL8B MCM3 COASY TUBA4A CST3 LAMTOR4 DDX3X OSTC TBC1D7 RTL8C ALDH9A1 RPS27L TRIOBP DYNLRB1 ABR TEP1 CSK SH3BP5 ABHD14B LY6D OCLN DSTN
SCP2 ARMC5 HSPA2 HSPA5 HSPA4 HNRNPDL PES1 TMEM43 PRELID3B VASP KIF5B IFNGR2 VDAC2 MCM3AP RPL24 COL3A1 GTF2I RGMB MELTF SLC1A4 SLC1A5 CCNL2 SLC2A1 SF3B4 SF3B1
SF3B2 CNIH1 MCRIP2 ADD1 SPRR2G DPP9 DPP7 TECR DUSP6 DUSP1 TMEM106C AHNAK2 SUMO3 ACTA2 PDS5B SPCS1 SCEL DIP2C AHCYL1 STUB1 CAPN2 TBC1D3P2 JRK C1GALT1 PIM1
FKBP4 FKBP8 GM2A GPX4 RCAN1 PARVA YAP1 YIPF3 SPTAN1 USP5 BLCAP APH1A STAT3 SUCLG1 GIPC1 DDIT4 FKBP1C RPL17P9 PPA1 GOLGB1 RPS26 COX6A1 G0S2 ATP5F1E CHCHD2P9
TXN DDAH2 SPINT2 CSTB RBFOX2 TXNDC17 S100A5 S100A2 KIF23 MYL6B EML6 NME2 PDLIM1 PGAM4 TMA7 HINT1 COX7A2 SNX22 POLR2L RPS26P6 IL1RN COX8A

Set: integument
Something that covers or encloses; especially: an enveloping layer (as a skin, membrane, or husk) of an organism or one of its parts. (BRENDA Tissue and Enzyme Source Ontology, BTO_0000634)
